# hepatorenal syndrome

Organism: Caenorhabditis elegans
Source: Alliance of Genome Resources disease annotations
Evidence codes: IEA electronic annotation

An acute kidney failure that is characterized by severe renal vasoconstriction.

Associated genes (1):
- tol-1 (TIR domain-containing protein): marker via orthology, IEA based on Tlr4 (Rno)

Identifier: DOID:11823
Parent terms: is a syndrome; is a acute kidney failure; is a liver disease
